# PMC8185471-mmc6.xlsx-up- And Downregulated genes-Unnamed 4

Organism: Homo sapiens
Source: Enrichr library Rummagene signatures
Set type: gene sets mined from supplementary tables of open-access papers
Resource: https://rummagene.com/

Labelled up (366):
AARS2, ABCC2, ABHD11, ACSF3, ACTG2, ACTN1, ADD2, ADORA2B, AIFM2, AKAP1, AKAP12, AKNA, ALPG, ALPI, ALPP, AMD1, AMMECR1, ANGEL2, ANGPTL4, ANKRD26, ANKRD65, ANP32A, ANP32CP, APOOL, ARFGEF1,
ARHGAP31, ARTN, ASF1A, ASIC1, ATAD2B, ATL2, ATP10A, ATP2A3, ATP6V1C1, ATP8B2, ATXN7L1, B3GNT4, B4GALNT2, B4GALT6, BRCA2, BRF2, BRWD1, BRWD3, CA13, CALM1, CAMK1D, CBFA2T3, CCDC17, CCDC33, CCDC66,
CCDC86, CCPG1, CD101, CD81, CDC42EP4, CDCA7, CDHR1, CENPS, CENPS-CORT, CEP19, CEP192, CEP72, CFAP20DC, CFLAR, CHAC1, CHD1, CHDH, CHEK1, CIP2A, CLK4, CMTR2, CNR2, COL2A1, CPLX1, CPT1A,
CTNNA3, CTSC, CYS1, DAXX, DDHD1, DDIT4, DDX31, DENND2D, DENND3, DIXDC1, DMTF1, DNMT3L, DOC2A, DOCK11, DPF1, DUSP7, EEF2KMT, EFEMP1, EIF4EBP2, EMID1, ENGASE, EPHA10, EPHB6, ERCC4, ERI2,
ETV4, ETV5, FABP7, FADS3, FAM174B, FAM184A, FAM234B, FAM43B, FAM78A, FAM86B1, FAM86B2, FAR1, FASTKD4, FBXO45, FGD4, FHDC1, FILIP1, FLT4, FNDC5, FRAT2, GABRQ, GAL, GALNT6, GIGYF1, GLIPR2,
GMPPB, GOLPH3L, GPR3, GPRC5A, GRM2, GSTZ1, GTF2E1, HELLS, HEXIM2, HHEX, HIRIP3, HJURP, HMGA1, HMGB3, HRK, HSBP1L1, HSPA8, HUS1, HYCC2, IFITM2, IFITM3, IGF2BP1, IGSF9B, IL17RB, IL18BP,
IL22RA1, IMPA1, IQSEC1, IRS4, JADE2, JMJD7-PLA2G4B, JRK, KATNAL1, KCNA2, KCNMB1, KIF15, KNTC1, L3MBTL1, LDHD, LEFTY2, LETM1, LITAF, LONRF3, LRP4, LRP8, LRRC19, LRRC38, LRRC55, MAGI1, MAS1,
MEIOB, METTL8, MEX3B, MGA, MIER3, MMP15, MMP24, MND1, MNDA, MPI, MRPL35, MRPS25, MTM1, MTSS1, MUC4, MYADM, MYB, MYBL1, MYBL2, MYSM1, N4BP2, NACAD, NANOG, NANOGP1, NANOGP8,
NAPEPLD, NCKIPSD, NEFH, NEK4, NEXN, NFAT5, NLRC5, NLRP12, NOPCHAP1, NPAT, NRBP2, NRROS, NSG1, NSMCE1, NUDT15, NUFIP2, OGDHL, OLFM1, ORC2, OTUD4, PADI2, PANK3, PAQR6, PARP4, PARS2,
PASK, PCDH20, PCF11, PCP4L1, PCSK9, PDE2A, PDPN, PER2, PHLDA3, PIGG, PIK3AP1, PIM2, PKD2, PLA2G4B, PLA2G4F, PLAU, PLCD4, PLSCR4, PNMA2, PNRC2, POLD3, PPP1R1B, PPP1R3B, PRDM15, PRELP,
PTPN14, PYHIN1, R3HDM1, RAD52, RAD54L, RANBP2, RAP1GAP2, RASGEF1A, RCBTB1, REEP6, REV3L, RLIM, RMI2, RNF157, RPS6KL1, RRM2B, RTEL1, RYR1, S100Z, SALL4, SDR16C5, SDR42E1, SEH1L, SEMA4A, SERPINB9,
SIRT1, SLC25A12, SLC29A1, SLC35F6, SLC43A1, SLC4A11, SLC6A6, SLC7A1, SMG1, SNIP1, SNRNP48, SNX2, SOWAHD, SOX15, SPATA31E1, SPATA6, SRSF10, SS18L1, SUCLA2, SYCP3, SYT14, SYTL4, SZT2, TAF1, TAF13,
TAF1L, TANC1, TAOK2, TBC1D31, TBK1, TBL1X, TBL1Y, TEP1, TIMCC, TMEM18, TMEM181, TMEM63A, TNS3, TP53, TRAM2, TROAP, TRPV6, TSSK4, TTC39B, TUBE1, TUNAR, TXLNG, TYSND1, UBE2I, UNC119,
UQCRH, UQCRHL, USP32, USP36, USP6, UTP23, UTP25, UVSSA, VAV1, VRTN, VSX2, WDPCP, WDR27, WDR4, WDR5, WDR89, WRAP73, XRCC3, ZAN, ZBED5, ZBTB45, ZBTB7A, ZBTB8B, ZCCHC4, ZKSCAN7,
ZMAT1, ZNF2, ZNF266, ZNF280C, ZNF318, ZNF397, ZNF451, ZNF483, ZNF561, ZNF562, ZNF629, ZNF667, ZNF852, ZNF880, ZSCAN30, ZSWIM1

Study: PMC8185471
